# PL21

Organism: Homo sapiens
Source: Harmonizome dataset CCLE Cell Line Gene Mutation Profiles
Set type: cell line
Association: gene-cell line associations by mutation of gene in cell line
Measurement: gene mutation by hybrid capture sequencing

cell line derived from haematopoietic_and_lymphoid_tissue (Cancer Cell Line Encyclopedia)

Genes (101):
AAK1, ADAM28, ADAM29, ADCK1, ADGRG4, AKAP12, ALPK1, ALPK2, AURKC, BIRC3, BIRC6, CACNB2, CASTOR3P, CCDC170, CCND2, CDK11B, CDK18, CDK8, CHRNA5, CIITA, CLTCL1, CTBP2, DACH1, DGKB, EDN1,
EPHA6, ETV1, FGFR3, FLI1, FLT1, FLT3, FN1, FOXP1, FSCB, GLI3, GRIA3, GRIN2B, GUCY2C, HNF1A, HNRNPA2B1, IGF1R, ILK, ITGAV, ITPR2, KLK7, KRAS, LCP1, MAF, MAML3, MAP3K1,
MAP3K14, MAP3K19, MAST2, MAST4, MCL1, MDM4, MECOM, MIF, MN1, MSN, MST1R, MTUS2, MYC, NCAM1, NCOA3, NFIA, NPRL2, NR1H2, OBSCN, PAX3, PDGFRA, PIK3C2G, PPARA, PRKAA2, PRKDC,
PRKG1, PTPRT, RASA3, RELA, RHPN2, RIPK4, ROBO2, RPGRIP1, RPL22, RPS6KA5, SMC2, SNX19, SSU72, STK31, TAB1, TAF1L, TGFB3, TLK1, TNIK, TP53, TRPS1, TTN, UBE3B, VEGFC, WEE1,
XPO4
